Organism: Candida albicans SC5314
Source: Gene Ontology annotations
Aspect: molecular function
Evidence codes: IBA biological aspect of ancestor; IEA electronic annotation

Genes annotated directly (2):
- BAT22 (Bat22p): enables, IBA
- BAT21 (branched-chain-amino-acid transaminase): enables, IEA

GO term: L-leucine:2-oxoglutarate transaminase activity
Catalysis of the reaction:L-leucine + 2-oxoglutarate = 4-methyl-2-oxopentanoate + L-glutamate.
Identifier: GO:0052654
Synonyms: L-leucine aminotransferase activity; L-leucine-2-oxoglutarate transaminase activity
Parent terms: is a branched-chain-amino-acid:2-oxoglutarate transaminase activity
